Organism: Homo sapiens
Source: Human Phenotype Ontology gene annotations

Genes with this phenotype in their diseases (1):
- STAG2 (STAG2 cohesin complex component): Mullegama-Klein-Martinez syndrome (OMIM:301022, 1/1)

Phenotype: Apical muscular ventricular septal defect
A muscular ventricular septal defect located at the apex of the heart.
Identifier: HP:0011624
Parent terms: is a Muscular ventricular septal defect
